Organism: Homo sapiens
Source: Harmonizome dataset HuGE Navigator Gene-Phenotype Associations
Set type: phenotype
Association: gene-phenotype associations by automated GWAS curation
Measurement: genetic association by text-mining

Genes (15):
- F2 (coagulation factor II, thrombin)
- F5 (coagulation factor V)
- FCGR2A (Fc gamma receptor IIa)
- FCGR2B (Fc gamma receptor IIb)
- FCGR3A (Fc gamma receptor IIIa)
- FCGR3B (Fc gamma receptor IIIb)
- FN1 (fibronectin 1)
- HLA-DQA1 (major histocompatibility complex, class II, DQ alpha 1)
- HLA-DQB1 (major histocompatibility complex, class II, DQ beta 1)
- HLA-DRB1 (major histocompatibility complex, class II, DR beta 1)
- IFNL3 (interferon lambda 3)
- IFNL4 (interferon lambda 4 (gene/pseudogene))
- MTHFR (methylenetetrahydrofolate reductase)
- SERPINE1 (serpin family E member 1)
- TNFSF13B (TNF superfamily member 13b)

Set: Cryoglobulinemia
A hypersensitivity reaction type IV disease that involves large amounts of cryoglobulins in the blood which become thick or gel-like in cold temperatures. (Human Disease Ontology, DOID_2917)
